# type I oncostatin-M receptor complex

Organism: Sus scrofa
Source: Gene Ontology annotations
Aspect: cellular component
Evidence codes: IEA electronic annotation

A heterodimeric receptor for the cytokine oncostatin-M (OSM). In humans the receptor complex is made up of the gene products gp130 and OSMR-beta.

Genes annotated directly (2):
- IL6ST (interleukin 6 cytokine family signal transducer): part of, IEA
- OSMR (oncostatin M receptor): part of, IEA

Identifier: GO:0005900
Parent terms: is a plasma membrane signaling receptor complex
